Cell type: Central memory CD4+ T cell, Blood, Underlying hematologic malignancy
Species: Homo sapiens
Database: CellMarker 2.0
Papers: T-cell receptor-α repertoire of CD8+ T cells following allogeneic stem cell transplantation using next-generation sequencing. Haematologica 2019 (PMID 30262565)
Tissue: Blood
Condition: Underlying hematologic malignancy

Marker genes (1):
- CCR7 (C-C motif chemokine receptor 7): experiment (PMID 30262565)
